Set: PMC11462941-CAS-115-2947-s001.pdf-50-ZNF558_ZNF558
Species: Homo sapiens
Database: Harmonizome dataset Rummagene Transcription Factor Associations 2026
Study: PMC11462941
Set type: transcription factor
Association: gene-transcription factor associations from automated text-mining of biomedical literature
Measurement: association by text-mining

Genes (49):
- ADAMTS1 (ADAM metallopeptidase with thrombospondin type 1 motif 1)
- AP5S1 (adaptor related protein complex 5 subunit sigma 1)
- APBA2 (amyloid beta precursor protein binding family A member 2)
- APPL1 (adaptor protein, phosphotyrosine interacting with PH domain and leucine zipper 1)
- ASRGL1 (asparaginase and isoaspartyl peptidase 1)
- BLM (BLM RecQ like helicase)
- BTAF1 (B-TFIID TATA-box binding protein associated factor 1)
- C14orf119 (chromosome 14 open reading frame 119)
- CCDC82 (coiled-coil domain containing 82)
- CD55 (CD55 molecule (Cromer blood group))
- CD72 (CD72 molecule)
- CFAP53 (cilia and flagella associated protein 53)
- CYGB (cytoglobin)
- DBI (diazepam binding inhibitor, acyl-CoA binding protein)
- DCAF6 (DDB1 and CUL4 associated factor 6)
- DHFR (dihydrofolate reductase)
- DNAJC21 (DnaJ heat shock protein family (Hsp40) member C21)
- EPHA10 (EPH receptor A10)
- GTF2F2 (general transcription factor IIF subunit 2)
- H3C4 (H3 clustered histone 4)
- LMBR1 (limb development membrane protein 1)
- LONP1 (lon peptidase 1, mitochondrial)
- MBTD1 (mbt domain containing 1)
- MCUB (mitochondrial calcium uniporter dominant negative subunit beta)
- MRTO4 (MRT4 homolog, ribosome maturation factor)
- MTF2 (metal response element binding transcription factor 2)
- MYOM1 (myomesin 1)
- NF1 (neurofibromin 1)
- NOVA1 (NOVA alternative splicing regulator 1)
- OSBPL11 (oxysterol binding protein like 11)
- PFN1 (profilin 1)
- PKNOX1 (PBX/knotted 1 homeobox 1)
- PPM1B (protein phosphatase, Mg2+/Mn2+ dependent 1B)
- PPP1R12A (protein phosphatase 1 regulatory subunit 12A)
- PUSL1 (pseudouridine synthase like 1)
- RAB15 (RAB15, member RAS oncogene family)
- RASIP1 (Ras interacting protein 1)
- SELENOS (selenoprotein S)
- SLC44A1 (solute carrier family 44 member 1)
- SPC25 (SPC25 component of NDC80 kinetochore complex)
- SPIRE1 (spire type actin nucleation factor 1)
- SRGAP2B (SLIT-ROBO Rho GTPase activating protein 2B)
- SRSF1 (serine and arginine rich splicing factor 1)
- TMEM26 (transmembrane protein 26)
- TMEM59 (transmembrane protein 59)
- ZFP28 (ZFP28 zinc finger protein)
- ZNF554 (zinc finger protein 554)
- ZNF561 (zinc finger protein 561)
- ZP3 (zona pellucida glycoprotein 3)
